mammary gland formation
Rattus norvegicus, Gene Ontology annotations

The process pertaining to the initial formation of the mammary gland from unspecified parts. The process begins with formation of the mammary line and ends when the solid mammary bud invades the primary mammary mesenchyme.

Identifier: GO:0060592
Parent terms: is a anatomical structure formation involved in morphogenesis; part of mammary gland morphogenesis
Child terms with annotated genes: mammary gland specification (3); mammary placode formation (4)
Aspect: biological process
Evidence codes: ISO sequence orthology

Genes annotated directly (1):
- Bmp4 (bone morphogenetic protein 4): acts upstream of or within, ISO

Further genes annotated to more specific terms (7):
Gli3, Nrg3, Fgf10, Pax3, Lrp6, Tbx2, Tbx3
